Organism: Homo sapiens
Source: Enrichr library BioPlex 2017
Set type: proteins that physically interact with the named protein or belong to its complex
Resource: http://bioplex.hms.harvard.edu/

Genes (12):
AKAP11, PPP4R3B, USP20, NPAT, MAGEE1, ARIH1, H2AX, PPP4R3A, GON4L, PPP4R2, SS18L2, H2BC1

Set: CRAMP1L
